ATP export
Canis lupus familiaris, Gene Ontology annotations

The directed movement of ATP out of a cell or organelle.

Identifier: GO:1904669
Parent terms: is a ATP transport
Aspect: biological process
Evidence codes: IEA electronic annotation

Genes annotated directly: involved in, IEA (6):
CALHM1, CALHM3, CALHM4, CALHM5, CALHM6, SLC17A9
